Organism: Arabidopsis thaliana
Source: AGRIS AtRegNet

Confirmed direct targets, PMID 25533953 (1):
- PHB (Homeobox-leucine zipper family protein / lipid-binding START domain-containing protein)

Transcription factor: RGA1 (AT2G01570)
